Disease: congenital generalized hypercontractile muscle stiffness syndrome
Species: Homo sapiens
Database: GenCC gene-disease validity submissions
Identifier: MONDO:0018780

Genes (1):
- TPM3 (tropomyosin 3): supportive (autosomal dominant, Orphanet) PMID:26418456
